Organism: Macaca mulatta
Source: Gene Ontology annotations
Aspect: biological process
Evidence codes: IBA biological aspect of ancestor; IEA electronic annotation

Genes annotated directly (1):
- XRCC3 (X-ray repair cross complementing 3): involved in, IBA; IEA

Genes annotated directly: involved in, IEA (4):
- NBN (nibrin)
- SLX1A (structure-specific endonuclease subunit SLX1A)
- SLX4 (SLX4 structure-specific endonuclease subunit)
- ERCC1 (ERCC excision repair 1, endonuclease non-catalytic subunit)

GO term: t-circle formation
A telomere maintenance process that results in the formation of a telomeric circle, or t-circle. A t-circle is an extrachromosomal duplex or single-stranded circular DNA molecule composed of t-arrays. T-circles are involved in the control of telomere length via alternative-lengthening of telomeres (ALT) pathway and telomere rapid deletion (TRD).
Identifier: GO:0090656
Synonyms: telomeric circle formation
Parent terms: is a formation of extrachromosomal circular DNA; part of telomere maintenance via telomere trimming
